Organism: Homo sapiens
Source: Enrichr library Rare Diseases GeneRIF ARCHS4 Predictions
Set type: genes associated with a disease
Resource: https://www.ncbi.nlm.nih.gov/gene/about-generif

Genes (200):
A2M, ABL1, ACTN1, ADAM9, ADAMTS2, ADD1, ADGRA2, AEBP1, ALDH4A1, ANGPTL2, APLP2, APP, ARHGAP35, ARHGEF10L, ARHGEF17, ATN1, ATP2B4, ATRN, BCAR1, BCL2L2, BGN, BMP1, BOK, C1QTNF5, C1R,
C1S, C3, C4A, C4B, CALD1, CAVIN1, CCDC80, CD151, CD248, CD81, CDC42BPB, CDC42EP1, CDH11, CHPF, CHPF2, CHST3, CKAP4, CLIP2, CNOT12, COL12A1, COL15A1, COL16A1, COL18A1, COL1A1, COL1A2,
COL3A1, COL4A2, COL5A1, COL5A2, COL6A1, COL6A2, COL6A3, CSRP1, CTIF, CTNND1, CYB5R3, CYTH3, DAB2IP, DDR2, DKK3, DOCK6, ECE1, EFEMP2, EHD2, EMILIN1, EPAS1, EPB41L2, EPHX1, EVC, FBLN2,
FBLN5, FBN1, FKBP10, FKBP9, FMOD, FN1, FNDC3B, FSTL1, GAS6, GASK1B, GPC1, GPR107, GSN, H6PD, HDLBP, HEG1, HSPG2, HTRA1, IGFBP4, IGFBP7, ISLR, ITGA1, ITGAV, ITGB1, ITGB5,
JCAD, KANK2, KIF1C, KIRREL1, LAMA4, LAMB1, LAMB2, LAMC1, LAMP1, LOXL1, LPAR1, LRP1, LRRC32, LTBP2, LTBP3, MAP3K6, MAP4, MEGF8, MINK1, MMP14, MMP2, MPRIP, MRC2, MTSS2, MXRA8,
MYH9, MYL9, MYO1C, NACC2, NAGLU, NBL1, NCOR2, NDST1, NFE2L1, NFIC, NFIX, NID1, NOMO1, NTN4, NUCB1, OSMR, P4HB, PARVA, PCDHGC3, PCOLCE, PDGFRB, PHLDB1, PIP5K1C, PLOD1, PLPP3,
PLXNA1, PLXNB2, PLXND1, PRRX1, PTK7, PTPRM, PXDC1, PXDN, RAB11FIP5, RCN3, RPS6KA2, RRAS, RRBP1, SASH1, SCARA3, SCARB2, SDF4, SEC61A1, SELENON, SERPINF1, SERPING1, SERPINH1, SH3PXD2A, SH3PXD2B, SKI,
SLC12A4, SLC39A7, SMTN, SNX33, SORBS3, SPARC, SPTAN1, SPTBN1, SSC5D, TAGLN, TAOK2, TIMP2, TMBIM1, TMEM63B, TNS1, TNS2, TNS3, TRIO, TSPAN9, VASN, ZBTB47, ZC3H7B, ZCCHC24, ZNF469, ZSWIM8

Gene list: CADASIL
